Gene set: SNU283
Species: Homo sapiens
Database: Harmonizome dataset CCLE Cell Line Gene CNV Profiles
Description: cell line derived from large_intestine (Cancer Cell Line Encyclopedia)
Set type: cell line
Association: gene-cell line associations by copy number variation of gene across cell lines
Measurement: copy number variation by microarray

High copy number (110):
- ANKRD30A (ankyrin repeat domain 30A)
- IL10RB (interleukin 10 receptor subunit beta)
- SFMBT1 (Scm like with four mbt domains 1)
- OR1E2 (olfactory receptor family 1 subfamily E member 2)
- OR1E1 (olfactory receptor family 1 subfamily E member 1)
- OR3A3 (olfactory receptor family 3 subfamily A member 3)
- SPATA22 (spermatogenesis associated 22)
- ASPA (aspartoacylase)
- ABCA13 (ATP binding cassette subfamily A member 13)
- HASPIN (histone H3 associated protein kinase)
- ITGAE (integrin subunit alpha E)
- SLC52A1 (solute carrier family 52 member 1)
- ZNF232 (zinc finger protein 232)
- ZFP3 (ZFP3 zinc finger protein)
- ATP2A3 (ATPase sarcoplasmic/endoplasmic reticulum Ca2+ transporting 3)
- P2RX1 (purinergic receptor P2X 1)
- SLC6A10P (solute carrier family 6 member 10, pseudogene)
- PLD2 (phospholipase D2)
- GLTPD2 (glycolipid transfer protein domain containing 2)
- PSMB6 (proteasome 20S subunit beta 6)
- VMO1 (vitelline membrane outer layer 1 homolog)
- TRPV3 (transient receptor potential cation channel subfamily V member 3)
- ZMYND15 (zinc finger MYND-type containing 15)
- P2RX5-TAX1BP3 (P2RX5-TAX1BP3 readthrough (NMD candidate))
- TAX1BP3 (Tax1 binding protein 3)
- EMC6 (ER membrane protein complex subunit 6)
- P2RX5 (purinergic receptor P2X 5)
- ZNF594 (zinc finger protein 594)
- USP6 (ubiquitin specific peptidase 6)
- SHPK (sedoheptulokinase)
- TRPV1 (transient receptor potential cation channel subfamily V member 1)
- SCIMP (SLP adaptor and CSK interacting membrane protein)
- LOC100130950
- INCA1 (inhibitor of CDK, cyclin A1 interacting protein 1)
- ENO3 (enolase 3)
- SPAG7 (sperm associated antigen 7)
- CAMTA2 (calmodulin binding transcription activator 2)
- KIF1C (kinesin family member 1C)
- RABEP1 (rabaptin, RAB GTPase binding effector protein 1)
- CYB5D2 (cytochrome b5 domain containing 2)
- CAMKK1 (calcium/calmodulin dependent protein kinase kinase 1)
- NCBP3 (nuclear cap binding subunit 3)
- UBE2G1 (ubiquitin conjugating enzyme E2 G1)
- ZZEF1 (zinc finger ZZ-type and EF-hand domain containing 1)
- TM4SF5 (transmembrane 4 L six family member 5)
- CHRNE (cholinergic receptor nicotinic epsilon subunit)
- C17orf107 (chromosome 17 open reading frame 107)
- GP1BA (glycoprotein Ib platelet subunit alpha)
- PFN1 (profilin 1)
- SLC25A11 (solute carrier family 25 member 11)
- RNF167 (ring finger protein 167)
- MINK1 (misshapen like kinase 1)
- ANKFY1 (ankyrin repeat and FYVE domain containing 1)
- MED11 (mediator complex subunit 11)
- ARRB2 (arrestin beta 2)
- PELP1 (proline, glutamate and leucine rich protein 1)
- CXCL16 (C-X-C motif chemokine ligand 16)
- SMTNL2 (smoothelin like 2)
- SPNS3 (SPNS lysolipid transporter 3, sphingosine-1-phosphate (putative))
- CTNS (cystinosin, lysosomal cystine transporter)
- MYBBP1A (MYB binding protein 1a)
- GGT6 (gamma-glutamyltransferase 6)
- SPNS2 (SPNS lysolipid transporter 2, sphingosine-1-phosphate)
- PLCB4 (phospholipase C beta 4)
- ALOX15 (arachidonate 15-lipoxygenase)
- TRG-AS1 (TRG antisense RNA 1)
- LOC390705 (protein phosphatase 2 regulatory subunit B''beta pseudogene)
- CACNG4 (calcium voltage-gated channel auxiliary subunit gamma 4)
- CCZ1B (CCZ1B vacuolar protein trafficking and biogenesis associated)
- IQSEC3 (IQ motif and Sec7 domain ArfGEF 3)
- SLC6A13 (solute carrier family 6 member 13)
- ARHGAP11B (Rho GTPase activating protein 11B)
- PGR (progesterone receptor)
- LGALS9 (galectin 9)
- KSR1 (kinase suppressor of ras 1)
- LYRM9 (LYR motif containing 9)
- NOS2 (nitric oxide synthase 2)
- MIR4522 (microRNA 4522)
- WSB1 (WD repeat and SOCS box containing 1)
- TBC1D3P5 (TBC1 domain family member 3 pseudogene 5)
- FRMPD2B (FERM and PDZ domain containing 2B (pseudogene))
- SLC2A3 (solute carrier family 2 member 3)
- SLC2A14 (solute carrier family 2 member 14)
- C2CD4C (C2 calcium dependent domain containing 4C)
- SHC2 (SHC adaptor protein 2)
- FAM27C (family with sequence similarity 27 member C)
- SFTPA2 (surfactant protein A2)
- PLPP2 (phospholipid phosphatase 2)
- SCP2D1-AS1 (SCP2D1 antisense RNA 1)
- SCP2D1 (SCP2 sterol binding domain containing 1)
- LINC00652 (long independently transcribed non-coding RNA 652)
- LOC100270804
- NAA20 (N-alpha-acetyltransferase 20, NatB catalytic subunit)
- RIN2 (Ras and Rab interactor 2)
- MIR3192 (microRNA 3192)
- LINC00851 (long independently transcribed non-coding RNA 851)
- DZANK1 (double zinc ribbon and ankyrin repeat domains 1)
- POLR3F (RNA polymerase III subunit F)
- RBBP9 (RB binding protein 9, serine hydrolase)
- SEC23B (SEC23 homolog B, COPII component)
- SMIM26 (small integral membrane protein 26)
- DTD1 (D-aminoacyl-tRNA deacylase 1)
- OVOL2 (ovo like zinc finger 2)
- MIER2 (MIER family member 2)
- KAT14 (lysine acetyltransferase 14)
- PET117 (PET117 cytochrome c oxidase chaperone)
- CIMAP1D (CIMAP1 family member D)
- MGME1 (mitochondrial genome maintenance exonuclease 1)
- SNORD17 (small nucleolar RNA, C/D box 17)
- SNX5 (sorting nexin 5)

Low copy number (468):
PIGL, CPZ, FAM106C, ZNF287, RNFT2, SLC25A48, LOC100289673, STX11, CENPV, NCOR1, MAN2A1, SLC25A46, GPR78, ZNF624, SNORD49A, MIR1288, PJA2, ULK2, CCDC144A, ADGRD1, LRRC75A, SNORD49B, CCAR2, TRPV2, SNORD65,
SNHG29, TMEM232, UBB, SLC47A2, USP32P1, DHRS7B, NATD1, TMEM11, KCNJ18, KCNJ12, LINC02693, CCDC144NL, KRT16P3, CDRT15L2, RAN, DCN, LGALS9B, USP22, ICE1, GFOD1, SLC35D4, ALDH3A1, DPYSL3, LINC00615, STX2,
DCP2, AKAP10, SPECC1, LINC01257, MAP2K3, ZNF18, MIR744, MMP17, SFSWAP, SHISA6, LDLRAD4, CCDC144CP, LINC01619, MTRNR2L1, FLJ36000, FAM27E5, DNAH9, MIR4489, RELA, MIR4690, SIPA1, SMAD5-AS1, LOC389332, VTRNA2-1, SMAD5,
GLI2, TNFRSF13B, PROKR1, FBXL17, FZD10, FZD10-AS1, PIWIL1, NEUROG1, VPS8, SCYL1, ZNRD2, EHBP1L1, ZNRD2-DT, FAM89B, PLAAT5, LGALS12, PLAAT4, PLAAT2, ZFTA, SPINDOC, MAJIN, GPHA2, RTN3, ARL2-SNX15, NAALADL1,
SAC3D1, SNX15, ARL2, BATF2, ZNHIT2, TM7SF2, CDCA5, VPS51, ZFPL1, PCNX3, TGFBI, STARD5, TMC3, CFAP161, SAXO2, MEX3B, IL9, LECT2, LOC100190940, SLCO3A1, NEAT1, CHRNA5, CHRNA3, CHRNB4, CDC42EP2,
LTBP3, MALAT1, MIR612, RCOR2, MARK2, DPY19L4, MIR549A, SLC22A9, BACH2, PPP2R5B, ATL3, CDC42BPG, MRPL49, SYVN1, FAU, CATSPERH, EHD1, CAPN1, CPEB1, EFL1, ABCA4, GNG12-AS1, WLS, ACTRT1, IDH3A,
SKIC8, DNAJA4, CRABP1, HYKK, PSMA4, BCL2A1, POLA2, ST20-AS1, ZFAND6, CEMIP, MAP2K4, TRPC7, LOC253044, SLC22A20P, MAP4K2, MEN1, SLC22A11, SLC22A12, RASGRP2, NRXN2, LOC645752, FAM219B, MPI, CYP1A1, EDC3,
CLK3, LINC02880, PPCDC, COX5A, RPP25, ST20, LINGO1, IL16, MIR4514, MESD, TLNRD1, C15orf40, RAMAC, WHAMM, SCARNA15, FSD2, LOC338963, AP3B2, LOC283692, ZNF257, KREMEN1, ADAMTS7P1, GOLGA6L10, PPP2R2C, NAA40,
COX8A, RASGRF1, ACSBG1, MORF4L1, CTSH, ABHD17C, IREB2, FRMD8, ADAMTS7, LINC00927, FLRT1, MIR3612, LOC91450, TBC1D2B, SLC25A45, TIGD3, DPF2, LOC729506, SNUPN, COMMD4, SNX33, IMP3, CSPG4, CIMAP1C, MIR4313,
DNM1P35, MAN2C1, GOLGA6C, GOLGA6D, NEIL1, MIR631, MIR184, ANKRD34C, MIR1237, RPS6KA4, BAD, GPR137, TRMT112, KCNK4, PPP1R14B, CCDC88B, PRDX5, CATSPERZ, ESRRA, MIR192, MIR194-2, SF1, PYGM, PRMT2IP, SCAMP2,
LMAN1L, MIR4513, CSK, ULK3, CPLX3, SCAMP5, SLC15A4, NMB, WDR73, LINC00933, SEC11A, ZSCAN2, SCAND2P, ALPK3, UBE2Q2P1, LOC283693, SH2D7, FBXL21P, TMEM266, INSYN2B, FAH, BNC1, TM6SF1, HDGFL3, MIR4515,
TSPAN3, RCN2, SRP19, UBE2Q2, FBXO22, FBXO22-AS1, PTPN9, ANKRD31, MINAR1, PLCB3, FKBP2, CYP1A2, ST20-MTHFS, MTHFS, HMG20A, LINC00597, MACROD1, LOC646938, DNAJC4, NUDT22, TRPT1, VEGFB, FERMT3, ETFA, TYRO3P, MIR4633,
ISOC1, REEP5, NRG4, SIN3A, ADGRG7, TMED3, ATG2A, SPDYC, PDE8A, LINC00507, EFL1P1, MIR548AP, STIP1, CWC27, SLC27A6, PLAAT3, C5orf63, PRRC1, OR2T34, SH3GL3, MIR2277, NR2F1, PPFIA2, DNM1P41, GOLGA6L5P,
MARCHF3, CTXN3, TRIO, FHOD3, LINC02393, KRT16P2, PSTPIP1, LOC100288974, FBN2, LOC729911, CIB2, EDA, TSLP, STARD4, EPB41L4A-AS1, SNORA13, OTUB1, DOCK2, HINT1, LYRM7, LINC01023, DHCR24, EPB41L4A-AS2, BCAT1, NR2F1-AS1,
MCC, BTBD1, NREP-AS1, SYNE1, ZNF592, NREP, MEGF10, CAMK4, CHSY3, ZNF608, SLC28A1, PEAK1, LMNB1, WDR36, RAPGEF6, SNRPD1, ARNT2, CDC42SE2, GPATCH2, MIR4526, ESCO1, BTBD6, PACS2, MIR320C1, MIR1-2,
MIR133A1, MIR4435-2HG, BRF1, MIB1, ZNF519, MC2R, MC5R, UBE2Q2P2, PDE1A, ABHD3, GREB1L, MIMS1, MGMT, EPB41L4A, GLT1D1, MFSD6L, FER, RNMT, STARD4-AS1, CCZ1, PIK3R5, PIK3R6, RAB9BP1, NAPG, VAPA,
CIDEA, CEP76, PTPN2, CHMP1B, PSMG2, AFG3L2, TUBB6, TWSG1, RALBP1, NDUFV2, TXNDC2, ROCK1, FAM74A4, RAB12, OCIAD2, TYMS, CLUL1, TYMSOS, CETN1, GATA6, ADCYAP1, LINC00470, LSAMP, SEH1L, MPPE1,
PRELID3A, SPIRE1, CHL1, PPP4R1, ARB2A, EFNA5, USP14, THOC1, CARMIL1, MIR5190, LDLRAD4-AS1, NDC80, METTL4, YES1, LOC100192426, SLC10A4, CEP192, GNAL, LRRC30, ANKRD12, CBX3P2, LINC00308, ISL2, APC, LINC00668,
MTCL1, ARHGAP28, ROCK1P1, APCDD1, SMCHD1, SLAIN2, MYL12B, CTAGE1, OCIAD1, LINC00526, LOC727896, LPIN2, CWH43, MIR4741, RBBP8, MIR3976, TMEM200C
